Methotrexate hydrate
Homo sapiens, DSigDB

Evidence: PubChem bioassay activity

Targets (3):
- KLK7 (kallikrein related peptidase 7)
- ITGA4 (integrin subunit alpha 4)
- TDP1 (tyrosyl-DNA phosphodiesterase 1): Potency 0.2909 uM
